Pathway: Fumarase Deficiency
Species: Mus musculus
Database: SMPDB, Enrichment Map gene sets
Identifier: SMP0000547
Note: members projected from human orthologs

Genes (21):
Sdhc, Suclg2, Mpc1, Idh3a, Pdha1, Idh3b, Dhtkd1, Pdhb, Sdhb, Idh3g, Mdh1, Sdha, Cs, Sdhd, Pcx, Suclg1, Aco2, Dlst, Fh1, Dld, Dlat
